Organism: Mus musculus
Source: DIANA-TarBase v9

Targets supported by HITS-CLIP (47):
- Adrb2 (adrenergic receptor, beta 2)
- Appbp2 (amyloid beta precursor protein binding protein 2)
- Arpc3 (actin related protein 2/3 complex, subunit 3)
- Clec2d (C-type lectin domain family 2, member d)
- Ddit4 (DNA-damage-inducible transcript 4)
- Dennd1b (DENN domain containing 1B)
- Dnajb12 (DnaJ heat shock protein family (Hsp40) member B12)
- Exo1 (exonuclease 1)
- Ezh2 (enhancer of zeste 2 polycomb repressive complex 2 subunit)
- Gata3 (GATA binding protein 3)
- Gigyf1 (GRB10 interacting GYF protein 1)
- Hmgcr (3-hydroxy-3-methylglutaryl-Coenzyme A reductase)
- Hspa14 (HSPA14, heat shock protein family A (Hsp70) member 14)
- Hyou1 (hypoxia up-regulated 1)
- Irf4 (interferon regulatory factor 4)
- Itpr1 (inositol 1,4,5-trisphosphate receptor 1)
- Itsn2 (intersectin 2)
- Klf10 (Kruppel-like transcription factor 10)
- Lck (lck proto-oncogene, Src family tyrosine kinase)
- Ly6a (lymphocyte antigen 6 family member A)
- Mrps25 (mitochondrial ribosomal protein S25)
- Mylip (myosin regulatory light chain interacting protein)
- Nemp1 (nuclear envelope integral membrane protein 1)
- Noc3l (NOC3 like DNA replication regulator)
- Ocrl (OCRL, inositol polyphosphate-5-phosphatase)
- Palb2 (partner and localizer of BRCA2)
- Patl1 (protein associated with topoisomerase II homolog 1 (yeast))
- Plec (plectin)
- Pwp2 (PWP2 periodic tryptophan protein homolog (yeast))
- Rbm15 (RNA binding motif protein 15)
- Rrbp1 (ribosome binding protein 1)
- Rtraf (RNA transcription, translation and transport factor)
- Scd2 (stearoyl-Coenzyme A desaturase 2)
- Setd5 (SET domain containing 5)
- Slc20a1 (solute carrier family 20, member 1)
- Suz12 (SUZ12 polycomb repressive complex 2 subunit)
- Tle4 (transducin-like enhancer of split 4)
- Tmbim6 (transmembrane BAX inhibitor motif containing 6)
- Tnpo1 (transportin 1)
- Tsen34 (tRNA splicing endonuclease subunit 34)
- Ube3c (ubiquitin protein ligase E3C)
- Unk (unkempt family zinc finger)
- Vti1a (vesicle transport through interaction with t-SNAREs 1A)
- Wdhd1 (WD repeat and HMG-box DNA binding protein 1)
- Yeats2 (YEATS domain containing 2)
- Zfp217 (zinc finger protein 217)
- Zmiz1 (zinc finger, MIZ-type containing 1)

microRNA: mmu-miR-5106
